Kyphoscoliosis deformity of spine
Homo sapiens, DisGeNET, all sources

UMLS: C0575158
Class: Anatomical Abnormality

Score 0.1 to 0.3 (145):
HOXA11 HOXC10 HOXD10 HOXD11 FBN1 FKBP14 PIEZO2 STAC3 ACP5 ACTA1 ACTB AEBP1 AKT1 ATP6V1E1 ATRX BRAF CBS CHAT CLIC2 COL2A1 COL12A1 COL13A1 DNA2 DNMT3A SLC26A2
MEGF8 EGR2 ELN ERCC1 ERCC2 ERCC6 EXTL3 FKTN FLNA FUT8 H1-4 HNRNPK HRAS HSPG2 ITGA7 KCNA1 KRAS LAMA2 LMNA LRP5 MAPT MECP2 MMP2 MPZ MYH3
MYL2 MYO9A NDUFS3 TONSL NONO NOTCH2 NRAS PEX7 PMM2 PMP22 MAP2K1 PTCH1 PTPN11 ALDH18A1 RPS6KA3 RYR1 SLC1A2 SLC18A3 SLC25A1 SMS SNAP25 SON SOX9 SURF1 VAMP1
TGFBR1 TPM2 TPM3 AIMP2 NAA10 ARID1A IKBKG CDK13 PTCH2 CCN6 PAPSS2 CTDP1 HACD1 CRLF1 AIMP1 COG1 RECQL4 CHST3 TELO2 ZMPSTE24 TUBB3 TUBB4A POMT1 FARS2 DLL3
CLP1 POLR3A PNKP B4GALT7 RAB3GAP1 RAB18 SPART ATP6V0A2 DSTYK SETBP1 TCTN3 NSDHL MLXIPL SUFU RAB23 MAP3K20 GDAP1 BCOR RBM28 TMEM165 WDR45B JPH1 NUP107 SELENON PRX
TRPV4 SLC5A7 FKBP10 GZF1 MRPS34 FKRP TTI2 ASXL3 SBF2 SLC10A7 ATAD1 PPP1R15B GORAB B3GALT6 SYT2 HGSNAT MESP2 KY AGRN CRPPA

Score below 0.1, mostly text-mined (10):
SEMA6A, COL5A1, GPC5, GUSB, HLA-B, MYH7, PAX1, PLOD1, GAN, POSTN
